GO term: cell junction maintenance
Species: Mus musculus
Database: Gene Ontology annotations
Description: The organization process that preserves a cell junction in a stable functional or structural state. A cell junction is a specialized region of connection between two cells or between a cell and the extracellular matrix.
Identifier: GO:0034331
Parent terms: is a cell junction organization; is a cellular component maintenance
Child terms with annotated genes: cell-cell junction maintenance (28); maintenance of synapse structure (59)
Aspect: biological process
Evidence codes: IMP mutant phenotype

Genes annotated directly (2):
- Cldn1 (claudin 1): involved in, IMP (occurs in cerebral blood vessel) PMID:12734665
- Cldn3 (claudin 3): involved in, IMP (occurs in cerebral blood vessel) PMID:12734665

Further genes annotated to more specific terms (86):
- Dlgap1 (DLG associated protein 1)
- Arf6 (ARF GTPase 6)
- Cbln2 (cerebellin 2 precursor protein)
- Mpz (myelin protein zero)
- Itgb3 (integrin beta 3)
- Rims2 (regulating synaptic membrane exocytosis 2)
- Git1 (GIT ArfGAP 1)
- Pard6a (par-6 family cell polarity regulator alpha)
- Shank2 (SH3 and multiple ankyrin repeat domains 2)
- Mtss1 (MTSS I-BAR domain containing 1)
- Dsc1 (desmocollin 1)
- Vdr (vitamin D (1,25-dihydroxyvitamin D3) receptor)
- Rimbp2 (RIMS binding protein 2)
- L1cam (L1 cell adhesion molecule)
- Erc1 (ELKS/RAB6-interacting/CAST family member 1)
- Nrxn1 (neurexin I)
- Adgrb3 (adhesion G protein-coupled receptor B3)
- C1qtnf3 (C1q and tumor necrosis factor related protein 3)
- Fermt2 (fermitin family member 2)
- Syngap1 (synaptic Ras GTPase activating protein 1 homolog (rat))
- Cbln3 (cerebellin 3 precursor protein)
- Ctnnd2 (catenin delta 2)
- Kifc3 (kinesin family member C3)
- Tjp1 (tight junction protein 1)
- Itgb1 (integrin beta 1 (fibronectin receptor beta))
- Cntnap2 (contactin associated protein-like 2)
- Ppfia2 (protein tyrosine phosphatase, receptor type, f polypeptide (PTPRF), interacting protein (liprin), alpha 2)
- C1ql1 (complement component 1, q subcomponent-like 1)
- Rims1 (regulating synaptic membrane exocytosis 1)
- Rapsn (receptor-associated protein of the synapse)
- Pclo (piccolo (presynaptic cytomatrix protein))
- C1ql2 (complement component 1, q subcomponent-like 2)
- Appl1 (adaptor protein, phosphotyrosine interaction, PH domain and leucine zipper containing 1)
- Cbln4 (cerebellin 4 precursor protein)
- Dgkz (diacylglycerol kinase zeta)
- Cbln1 (cerebellin 1 precursor protein)
- C1ql4 (complement component 1, q subcomponent-like 4)
- Ctbp2 (C-terminal binding protein 2)
- F2rl1 (F2R like trypsin receptor 1)
- Cntnap1 (contactin associated protein-like 1)
- Dlg3 (discs large MAGUK scaffold protein 3)
- Plxna4 (plexin A4)
- Shroom2 (shroom family member 2)
- Bsn (bassoon)
- Kirrel1 (kirre like nephrin family adhesion molecule 1)
- Prickle2 (prickle planar cell polarity protein 2)
- Psd (pleckstrin and Sec7 domain containing)
- Cadm1 (cell adhesion molecule 1)
- Grn (granulin)
- F2r (coagulation factor II thrombin receptor)
- Whrn (whirlin)
- Dlg2 (discs large MAGUK scaffold protein 2)
- Sdf4 (stromal cell derived factor 4)
- Mpp2 (membrane protein, palmitoylated 2 (MAGUK p55 subfamily member 2))
- Cd177 (CD177 antigen)
- Erc2 (ELKS/RAB6-interacting/CAST family member 2)
- Shank3 (SH3 and multiple ankyrin repeat domains 3)
- Magi2 (membrane associated guanylate kinase, WW and PDZ domain containing 2)
- Pkp2 (plakophilin 2)
- Shank1 (SH3 and multiple ankyrin repeat domains 1)
- Sort1 (sortilin 1)
- Lypd11 (Ly6/PLAUR domain containing 11)
- Prickle1 (prickle planar cell polarity protein 1)
- Inava (innate immunity activator)
- Rab3a (RAB3A, member RAS oncogene family)
- Lypd10 (Ly6/PLAUR domain containing 10)
- Nlgn1 (neuroligin 1)
- Hspa8 (heat shock protein family A (Hsp70) member 8)
- Dlg4 (discs large MAGUK scaffold protein 4)
- Plekha7 (pleckstrin homology domain containing A7)
- Csmd2 (CUB and Sushi multiple domains 2)
- C1ql3 (C1q-like 3)
- Afdn (afadin, adherens junction formation factor)
- Camsap3 (calmodulin regulated spectrin-associated protein family, member 3)
- Csf1r (colony stimulating factor 1 receptor)
- Dsp (desmoplakin)
- Ophn1 (oligophrenin 1)
- Prtn3 (proteinase 3)
- Dipk1c (divergent protein kinase domain 1C)
- Sema3a (sema domain, immunoglobulin domain (Ig), short basic domain, secreted, (semaphorin) 3A)
- Dlg1 (discs large MAGUK scaffold protein 1)
- Epb41l3 (erythrocyte membrane protein band 4.1 like 3)
- Tanc2 (tetratricopeptide repeat, ankyrin repeat and coiled-coil containing 2)
- Pkp1 (plakophilin 1)
- Rims3 (regulating synaptic membrane exocytosis 3)
- Adgrl3 (adhesion G protein-coupled receptor L3)
